Organism: Mus musculus
Source: CellMarker 2.0
Tissue: Midbrain
Condition: normal

Marker genes (1):
- Itgam (integrin alpha M): experiment (PMID 31757220)

Cell type: Microglial cell, Midbrain
Cell Ontology: CL:0000129
Papers: Midbrain microglia mediate a specific immunosuppressive response under inflammatory conditions. Journal of neuroinflammation 2019 (PMID 31757220)
